Organism: Rattus norvegicus
Source: SMPDB, Enrichment Map gene sets
Note: members projected from human orthologs

Genes (7):
- Plcb1 (phospholipase C beta 1)
- Prkcb (protein kinase C, beta)
- Hrh1 (histamine receptor H 1)
- Gnaq (G protein subunit alpha q)
- Gnb1 (G protein subunit beta 1)
- Itpr1 (inositol 1,4,5-trisphosphate receptor, type 1)
- Nfkb1 (nuclear factor kappa B subunit 1)

Pathway: Cyproheptadine H1-Antihistamine Action
Identifier: SMP0059694
